Phenotype: normal chromatin binding at mating-type region replication fork barrier
Species: Schizosaccharomyces pombe
Database: PomBase single-locus phenotype annotations
Description: A molecular function phenotype in which occurrence of chromatin binding by a gene product (usually a protein) in a mutant is normal (i.e. indistinguishable from wild type) at a replication fork barrier in the mating-type region.
Identifier: FYPO:0003087
Parent terms: is a normal chromatin binding

Genes whose perturbation gives this phenotype (2):
- lid2 (Lid2 complex histone demethylase subunit Lid2): lid2-j (unknown, Not assayed or wild type, Chromatin immunoprecipitation experiment) PMID:23260662
- swi1 (replication fork protection complex subunit Swi1): swi1delta (deletion, Chromatin immunoprecipitation experiment) PMID:23260662
